Structure: Ealp
Species: Caenorhabditis elegans
Database: Alliance of Genome Resources curated wild-type expression
Description: embryonic cell
Identifier: WBbt:0006546
Parent terms: is a E lineage cell; is a embryonic cell

Genes expressed here (10):
- elt-2 (Transcription factor elt-2): (Nematoda Life Stage, in situ reporter) PMID:9659934; (Nematoda Life Stage, RNA in situ) PMID:9659934; 1 more
- F22B7.9 (uncharacterized protein): (Nematoda Life Stage, in situ reporter) PMID:7581455
- F53H8.3 (Major facilitator superfamily (MFS) profile domain-containing protein): (Nematoda Life Stage, in situ reporter) PMID:11997343
- hlh-2 (Helix-loop-helix protein hlh-2): (Nematoda Life Stage, immunohistochemistry) PMID:9187144
- med-1 (GATA-type domain-containing protein): (Nematoda Life Stage, in situ reporter) PMID:11463373
- nhr-79 (Nuclear hormone receptor family member nhr-79;Nuclear receptor domain-containing protein): (Nematoda Life Stage, in situ reporter) PMID:11997343
- pha-4 (Defective pharyngeal development protein 4): (Nematoda Life Stage, RNA in situ) PMID:8812130; (Nematoda Life Stage, in situ reporter) PMID:18587405
- rsks-1 (Ribosomal protein S6 kinase beta): (Nematoda Life Stage, in situ reporter) PMID:11997343
- srh-2 (G protein-coupled receptor;Serpentine Receptor, class H): (Nematoda Life Stage, immunohistochemistry) PMID:7781887
- unc-32 (V-type proton ATPase 116 kDa subunit a 1): (Nematoda Life Stage, in situ reporter) PMID:7581455
